NRK (Nik related kinase)
Homo sapiens, KEA3, STRING library

Content: functional partners from STRING

Associated proteins (182):
CFL1, ASB4, DUSP16, PITPNA, DVL1, SIGIRR, ETS2, ACP1, SH3GL3, ARRB1, RNF41, TNFSF15, PCM1, PRKCG, PAK1IP1, LRRC59, NRBP1, LNX1, WDR26, TSHZ1, DDO, EIF4A3, MBP, CMBL, MAP4K2,
TRAF1, TNFAIP8, BICD2, OR4D5, SCUBE1, TRAF7, JUND, ASCL2, XPO7, DAO, DVL3, TFAP2C, STK24, SHANK1, LATS1, JPH4, JPH2, LDB2, PRKCB, ALS2, CSDC2, IL33R, TSHZ3, ARR3, BICD1,
TRAF4, EYS, PDZRN3, MOB4, SPAG16, SLCO4C1, GPC3, CIT, RMDN2, MAPK8, MAP2K7, PHLDA2, NCK1, MAP4K4, PAFAH1B1, TNFRSF1A, TIPE1, TRAF5, FIBIN, JPH3, RSU1, NFKB2, TECRL, PARM1, ITGA7,
MYBPC1, NLK, NCK2, ALS2CL, RAB23, ZIC1, MRPS10, HSPE1-MOB4, SIX3, MORN1, PPIL2, RUFY3, RIOK1, SH3RF2, BTBD1, PDZRN4, TRAF2, MRPL18, CAP1, ESX1, MORN4, ZNF280B, PATJ, PPIB, GDI2,
PAMR1, GPR6, TRAF3, DLG5, TBC1D31, CRY2, TRAF6, SAG, LRRC4, CIB2, RIC8B, MAP3K1, GRAMD1B, JPH1, OR10G9, ARL4A, TBL3, RALGDS, PDLIM4, NSD1, NRBP2, MORN3, AK1, CRABP1, MAPK9,
TRPC4, TNFRSF6B, LATS2, RANGAP1, MRPL44, UNC13C, ANKRD18A, SH3GL2, CCDC141, OPRK1, NFKBIE, RANBP1, DDX27, PLAC1, RSPH10B2, TRADD, ENAH, AKNAD1, ARHGDIG, NPNT, CAVIN2, MAPK10, STK16, JUNB, IL1RAPL2,
ABCF2, DVL2, RNF151, DUSP9, GMPS, SHANK2, RSPH1, CNIH1, SSB, PLEKHG4B, RIPK4, PPIC, RSPH10B, SYNJ2, NFKB1, MORN5, INSL3, A1BG-AS1, JUN, NFKBIA, CRY1, PDZD2, MRPS25, TRMT6, TNF,
CAP2, PRKCA, CITED1, LDB1, KLF10, EDA, ARRB2
